Organism: Homo sapiens
Source: Enrichr library Rummagene kinases
Set type: gene sets mined from supplementary tables of open-access papers
Resource: https://rummagene.com/

Genes (50):
- ATM (ATM serine/threonine kinase)
- TYK2 (tyrosine kinase 2)
- VMAC (vimentin type intermediate filament associated coiled-coil protein)
- RIN1 (Ras and Rab interactor 1)
- PFKL (phosphofructokinase, liver type)
- CXXC1 (CXXC finger protein 1)
- CRIP1 (cysteine rich protein 1)
- FASN (fatty acid synthase)
- ZC3HC1 (zinc finger C3HC-type containing 1)
- SPG11 (SPG11 vesicle trafficking associated, spatacsin)
- TTC4 (tetratricopeptide repeat domain 4)
- MED1 (mediator complex subunit 1)
- ARID1A (AT-rich interaction domain 1A)
- TRAF7 (TNF receptor associated factor 7)
- EPRS1 (glutamyl-prolyl-tRNA synthetase 1)
- SGTB (small glutamine rich tetratricopeptide repeat co-chaperone beta)
- BOD1L1 (biorientation of chromosomes in cell division 1 like 1)
- RANBP1 (RAN binding protein 1)
- NAA15 (N-alpha-acetyltransferase 15, NatA auxiliary subunit)
- PXN (paxillin)
- GEMIN5 (gem nuclear organelle associated protein 5)
- MON1B (MON1 vesicular trafficking associated B)
- CASP2 (caspase 2)
- CDK5 (cyclin dependent kinase 5)
- SLC25A4 (solute carrier family 25 member 4)
- BCL11B (BCL11 transcription factor B)
- MEFV (MEFV innate immunity regulator, pyrin)
- UBR1 (ubiquitin protein ligase E3 component n-recognin 1)
- GTF3C5 (general transcription factor IIIC subunit 5)
- ARIH1 (ariadne RBR E3 ubiquitin protein ligase 1)
- VPS35L (VPS35 endosomal protein sorting factor like)
- ARNT (aryl hydrocarbon receptor nuclear translocator)
- CPOX (coproporphyrinogen oxidase)
- CCT3 (chaperonin containing TCP1 subunit 3)
- THBS1 (thrombospondin 1)
- VCL (vinculin)
- YRDC (yrdC N6-threonylcarbamoyltransferase domain containing)
- NAA25 (N-alpha-acetyltransferase 25, NatB auxiliary subunit)
- TXNL4B (thioredoxin like 4B)
- YARS1 (tyrosyl-tRNA synthetase 1)
- TOP2B (DNA topoisomerase II beta)
- RXRB (retinoid X receptor beta)
- SNRNP200 (small nuclear ribonucleoprotein U5 subunit 200)
- RAE1 (ribonucleic acid export 1)
- TANGO6 (transport and golgi organization 6 homolog)
- WDR89 (WD repeat domain 89)
- LRCH4 (leucine rich repeats and calponin homology domain containing 4)
- RNF213 (ring finger protein 213)
- IQSEC1 (IQ motif and Sec7 domain ArfGEF 1)
- PNKP (polynucleotide kinase 3'-phosphatase)

Set: PMC7614775-EMS178742-supplement-Proteomics Table 2.pdf-30-RPS6KA1 RPS6KA1
Study: PMC7614775
